Phenotype: elongated nucleus
Species: Schizosaccharomyces pombe
Database: PomBase single-locus phenotype annotations
Description: A physical cellular phenotype in which the nucleus is longer than normal.
Identifier: FYPO:0006663
Synonyms: elongated nuclei; long nucleus
Parent terms: is a abnormal nuclear morphology
Child terms with annotated genes: elongated nucleus during vegetative growth (5); elongated nucleus during G0 (2)

Genes whose perturbation gives this phenotype (1):
- top3 (DNA topoisomerase III): top3delta (deletion, microscopy) PMID:10497270

Further genes annotated to more specific terms (7):
- alp4 (gamma tubulin complex GCP2 subunit Alp4)
- alp6 (gamma tubulin complex GCP3 subunit Alp6)
- aut12 (autophagy associated protein Aut12)
- ddb1 (protein Ddb1)
- nda2 (tubulin alpha 1)
- ned1 (lipin, phosphatidate phosphatase Ned1)
- nem1 (Nem1-Spo7 phosphatase complex catalytic subunit Nem1)
